Set: Incontinence
Species: Homo sapiens
Database: Harmonizome dataset DisGeNET Gene-Disease Associations
Link: https://www.disgenet.org/browser/0/1/0/C0021167
Set type: disease
Association: gene-disease associations curated from genetic association studies
Measurement: genetic association by data aggregation from genome-wide association and other genetic association studies

Genes (65):
RHBDL1, ZNF35, FAT1, MSTN, NPEPPS, HTR3A, CYP17A1, ADRA1A, CLDN7, AMD1, TRPV1, GJA5, NEXN, VIP, CD36, MICOS10-NBL1, HTR2A, IL6, ESR1, PSAT1, TWNK, NGF, ACE, PGPEP1, TWIST2,
NHS, AHR, CYP19A1, MIXL1, SUFU, NPS, ARSA, GPI, CXCL12, WASF2, TWIST1, BGN, ERBB2, KCNMA1, KLK3, MPZ, MSX2, PITX1, RRBP1, AR, CACNA1A, P2RX3, CLDN1, SGCA, PARN,
CREB3L1, PLAG1, DDX4, TTR, SHC4, NBL1, PROS1, GAD1, OCLN, ATXN2, PTPRF, ACAD8, LY6E, TRPV4, CXCL8
